Organism: Homo sapiens
Source: Rat Genome Database disease ontology annotations
Evidence codes: EXP inferred from experiment; IAGP association of genotype and phenotype; ISS sequence or structural similarity

Genes annotated directly (1):
- CSTB (cystatin B): EXP from CTD PMID:11814737; IAGP from ClinVar; IAGP from OMIM; 6 more

Further genes annotated to more specific terms (1):
- PRICKLE1 (prickle planar cell polarity protein 1)

Disease: Unverricht-Lundborg syndrome
A progressive myoclonus epilepsy characterized by onset between 6 and 13 years of age of action- and stimulus-sensitive myoclonus, tonic-clonic seizures with ataxia, and a mild cognitive decline.
Identifier: DOID:3535
Synonyms: Baltic myoclonic epilepsies; Baltic myoclonic epilepsy; Baltic myoclonus; Baltic myoclonus epilepsies; Baltic myoclonus epilepsy; Epilepsy, Progressive Myoclonic 1
Parent terms: is a progressive myoclonus epilepsy; is a Nervous System Heredodegenerative Disorders
Child terms with annotated genes: progressive myoclonus epilepsy 1B (1); progressive myoclonus epilepsy 1A (1)
